# FOXI1 (forkhead box I1)

Organism: Homo sapiens
Source: DoRothEA, low-confidence levels D and E
Confidence scale: A (highest, curated) to E (lowest, predicted from motifs or co-expression)

Confidence E, negative mode of regulation (1):
- CFTR (CF transmembrane conductance regulator)

Confidence E, positive mode of regulation (735):
GAN, TMEM9B, TENT5B, HLA-DRA, RNF181, GZMB, DLX2, MTARC1, CLEC4G, RPL11, FGD5, PCDH9, ACOT7, DPF3, LIPA, RPN2, XRN2, SERTAD1, BTBD10, WNT8B, ARHGAP6, HLA-DOA, C1orf174, RAF1, CCDC144A,
FUT8, TUBB8, RBL1, TAS2R14, ETV4, LSS, ERMP1, HLA-DMA, HSPA1A, EIF3B, KDM5A, ACKR2, FAM156A, EEFSEC, MED21, ABCC9, SSTR5, EDN1, FBXO25, RAB3A, ZSCAN1, SESN2, C19orf53, RPS6KA5, RCC2,
TPCN1, ZBED5, KLRG1, AKR1C1, PPFIBP2, CADM1, RBMXL2, ACE2, CYP4F11, NEURL4, RAB11B, ITFG2, SIGLECL1, NET1, ZC3H14, TNK1, MAP7D2, CNTD1, FAM156B, THRB, ACTL6A, GDF15, SH3YL1, TAF1B, SMARCA2,
DAZAP1, PTPRS, CEP85, H2AC18, POLRMT, C12orf76, PTF1A, SP8, ATAD2, UBXN10, POPDC3, PLGRKT, RLN1, ITGA6, OR10G3, MYO15A, FBXO24, PEBP1, COMP, PRDM10, CDYL, GYG2, CYP2B6, ADI1, DRC10,
IFT27, TMEM184C, TRIM16, ALDH3A1, CFD, CUTA, FAM131C, RPL13, ZNF141, COA3, SEC61A2, IFT140, NFKBIB, FAM107B, WNT5B, HIGD1A, ZNF75D, MMAB, KANK1, SEC23B, SLC35D4, RFPL4B, F13A1, PSD3, DEFB104A,
OR10A4, PXMP4, AP1S2, ALOX12, PLA2G2A, PDXP, PPP1R3E, EPHX3, E2F6, BEND7, TEKT3, YBX3, UBR4, ARL17B, CDK1, ARHGEF10L, SLFN12, RERGL, CEP89, EPB41L3, NINJ2, TTC39B, RPS4Y1, NDN, NCEH1,
ACTMAP, ASGR1, NSFL1C, NLRP2, ZDHHC12, TSPAN4, EIF2AK1, BEST1, MIPEP, ZNG1A, EEF1E1, RBAK, PDGFRB, NFYC, CLSTN1, OR51F1, BLM, FDFT1, FHL2, SKA2, SSX5, SLC67A1, MTMR12, DNAH5, EPS15L1,
OR52J3, MAML1, H2BC9, GNAL, PYCR1, CLTA, MC2R, RNF212B, TFAP4, ZNF397, PRNP, NXPH1, VPS35L, RPAP3, TENT5C, NAPB, ABHD4, MAEL, TNNT3, FAM184A, L3MBTL4, EHBP1, B9D1, DYNC2I2, KRTAP5-5,
MTUS1, KLHL25, PRPF40B, H3-4, NAV2, RFX3, PCYT1B, DEAF1, LRRC47, NTHL1, CPNE9, CD320, ALDOB, BMAL1, EPHA10, NIPAL3, TEKT1, SYCP2L, GLIS3, HBA2, H3C1, MORN2, ARSF, PRR5L, ELMO1,
ZNF343, REG1A, EIF2B2, ART5, DEFB1, ALOX15, MPDZ, OR2G3, ECI2, ASGR2, CACNB2, ACTL8, DOCK10, NUDT2, ZDHHC13, MINK1, RPGRIP1, ADGRA3, PIWIL2, FBXO11, SPSB3, SPAM1, MEGF9, RBM14-RBM4, RPS9,
FAM20C, TRIM34, SYNM, MRTFA, PTPRK, ACSM5, TNRC6A, KIF24, AJUBA, TLR2, LDHA, CPS1, NPIPA7, UBALD2, ERCC4, YPEL5, SDHA, ZMYM2, MGP, MFSD11, USP1, PRKCQ, VWA3B, PLD2, CDCA2,
ANO2, H2AC25, GAS2, HYKK, ATAD3A, FCHO1, ING4, OR51V1, FOXG1, WDR45, NOP14, ALDH1L1, E2F8, SUN1, RP2, TRNP1, KLRG2, EIF4G3, STMN4, MELK, MYH2, HRH1, ACYP1, HACL1, BAHD1,
DCAF11, CIRBP, ARX, POLN, HBG2, NOC2L, PLCL2, PRKD2, SP2, GOLPH3L, ARHGAP21, PRR11, HAO1, ACTR3B, NEBL, SLC47A1, H2AC19, PHEX, ABAT, RTBDN, DNAH2, CYP39A1, TBC1D14, ABR, RPS2,
DMAC2, SLC16A11, UBTD2, NUP42, FAM32A, C1orf87, NTF3, PLCB1, MAPK7, PRPF38B, RBM44, JUNB, ABHD3, TP73, RASGEF1C, RAD51AP2, VPS37C, NPIPA5, DNMT1, THAP7, WDR37, PSPC1, TBC1D5, MEIOSIN, M6PR,
CAMTA1, HLA-DQA2, CDKL2, NCOR1, RUNX1, GALNT8, SLC26A4, PIGQ, GNAT1, ELAC2, TRIO, RIN2, SLC6A2, IQCB1, ZFX, GALNT15, CYP4F3, KCNIP4, OR5P3, MDS2, LRCH4, PCNA, ANKRD28, TAS2R20, DNAJC16,
RSBN1L, GSTZ1, NPIPB5, TLE4, RNF182, HSD17B8, ERRFI1, ZNF213, IGSF6, GET4, HSPA1L, CREB3L2, MVK, SPATA6L, SH2D4A, MID1IP1, CDH10, RBM8A, HBE1, TNFRSF1A, BNC2, TEX38, OR11G2, IFNE, MED15,
NPHP4, PRDM2, SPECC1, RNF31, HSH2D, TRDMT1, ATM, TMPRSS15, MPPE1, MPRIP, CCDC102B, TFPT, GPCPD1, DTL, SVIP, TUB, TLE5, NFIX, PPEF1, HNRNPUL1, ZSWIM4, GOLT1B, HBA1, ALG1, ZNF132,
KIF1B, SCYL3, TANGO2, MTRNR2L4, DHRS7C, RFTN1, HDAC9, FRMD4A, WDR90, TRIB3, CLTRN, OSCP1, RPS6, LGALS1, TNFSF14, IQUB, FXYD2, PDCD1LG2, OR52L1, TEX56P, SERPINE2, LDB2, EHF, CCNG2, LIPI,
ATF7IP2, PDXDC1, DOLPP1, NPIPA3, LAPTM4A, NOP9, GPR108, SEPTIN4, SUZ12, WSCD1, PRND, NPTX2, TMEM240, DMRT2, TUBB4A, UHRF2, WBP2, RBM14, INTS7, SMG1, C21orf58, OR52I1, KCNAB2, C1QTNF7, CDH18,
NUMA1, ANAPC5, NPIPB3, ZNF676, CALM1, H3C3, OTULIN, VCX3A, MACROD2, CACNA1C, TUBGCP5, CYP2R1, BRD4, FBXL16, MTR, H2BW2, PRKAR1B, TPD52L3, CLEC2A, CKS2, IRAG1, MYH14, PCNT, SSX1, DEDD2,
VCX3B, ZNF85, RIPOR2, RBM42, FAM221A, PPP1R13B, AKAP14, TERF1, RALGAPA2, SWAP70, PHKA2, MRPS25, HSPA1B, DMRTA2, SEC31B, SLC39A4, DLGAP1, LIN28A, ZNF429, TRIM16L, SLC25A27, ITPR1, PAIP2B, PGAP2, SERPINB6,
TUSC2, OTUD5, NLRP7, NDRG2, DENND5A, FKBP8, SPAG6, AEN, KPNA4, SH3KBP1, TCF3, NCAPD2, KRTAP1-5, ATOH1, PAN2, DGKI, ZNF608, AIMP2, NEDD4L, CMTM5, MRPL51, DENND1A, OVOL2, NR1D2, AP3D1,
SLC7A8, MTRFR, ZNF597, SLX1B, CXCL9, SLCO1A2, TNRC18, TMSB15A, SIRT2, KCNQ1, TMEM33, ART1, CRB3, MBOAT2, NAA60, APOO, MCM8, GSK3B, DDIAS, USP47, SOX12, ZNF526, SLC1A4, TNP2, FAAP24,
PNRC1, SET, DGKB, AGPAT5, RECQL, NUP98, GLP2R, ZNF418, IL33, PRL, ZNF658, HIBADH, TUBB2B, TUBA3D, ACSM2A, MYRIP, CCDC61, HEXIM2, PMS2, TTLL5, OR51M1, TRIB2, ICA1, GHRL, EPS8,
FER1L5, DDX53, TMCO4, TNPO2, FAM13A, RABL3, PITPNA, INSL4, NPIPA1, RNASE9, SOX5, PRPF31, EPN2, KEL, CALCB, CDKN1A, RPS6KA3, NDUFA9, ZFAT, LYPLA2, TYSND1, ERC1, NUCB2, PI4K2A, IL5RA,
RIOK1, IRS4, WDR35, PRR23D1, CAGE1, KCTD9, GAS7, SERPIND1, IFT88, ACOX3, FOSB, GTF2E1, NUDT18, TRIM68, CYP2U1, SNRPA, NADK2, TIGD7, CD160, INSR, ERVW-1, GNA12, DHRS3, PLEKHG5, VASH2,
PTH2R, CAT, GGCT, MID1, SPC25, PITX3, VCY, WNT4, AP5Z1, COL1A1, LSM4, HPCAL1, NR2C2, WHAMM, DYSF, CTF1, SOX30, EFCAB6, TGIF1, ARL8B, BCLAF3, DBI, MICAL2, ZNF726, ZBTB14,
CDC6, MIIP, NDST3, SDCBP2, FAM9A, NRL, LANCL1, DHX57, FBN3, KIZ, B4GALNT3, FAM50B, SRSF2, PIGA, MPHOSPH9, ZNF385A, HS3ST3A1, DDC, CACNB4, BPGM, SPATA19, CEP76, GLYR1, SSX7, STAM,
MRPL36, PRKX, LIPG, NUMB, KLF1, TGFB1I1, ADAP1, PRMT2IP, SGCG, RPLP0, DECR2, H3C7, EFHD2, RLN2, BRSK2, TDRD3, STK35, OTULINL, BTBD3, ATF2, KLF6, RHOF, KDM4C, TUBA3E, RHOB,
RBP4, CXorf51B, ALDH4A1, FOCAD, NLGN4X, SDHAF3, OR4Q3, FRMPD4, FBXL18, TBC1D10B
